Organism: Homo sapiens
Source: Alliance of Genome Resources disease annotations
Evidence codes: IAGP association of genotype and phenotype; IEA electronic annotation

Associated genes (2):
- FOXC1 (forkhead box C1): implicated, IAGP
- BMP4 (bone morphogenetic protein 4): implicated via orthology, IEA based on Bmp4 (Mmu)

Disease: Axenfeld-Rieger syndrome type 3
An Axenfeld-Rieger characterized by an anteriorly displaced Schwalbe line, the presence of another ocular anomaly (hypoplasia of iris stroma, corectopia, or iridocorneal adhesions), and nonocular anomalies including maxillary hypoplasia, hypodontia, microdontia, protuberant periumbilical skin, sensorineural hearing loss, and congenital cardiac or renal anomalies syndrome that has material basis in heterozygous mutation in the FOXC1 gene on chromosome 6p25.
Identifier: DOID:0110122
Synonyms: anterior chamber cleavage syndrome; anterior segment mesenchymal dysgenesis; Axenfeld-Rieger anomaly with cardiac defects and/or sensorineural hearing loss; RIEG3; Rieger syndrome type 3
Parent terms: is a Axenfeld-Rieger syndrome
